Organism: Homo sapiens
Source: Harmonizome dataset GWASdb SNP-Disease Associations (part 1 of 2)
Set type: disease
Association: gene-disease associations by manual GWAS curation
Measurement: genetic association by data aggregation from genome-wide association and other genetic association studies

Genes (3615):
MYRF, HLA-DRA, FADS1, FADS2, TMEM258, G6PC2, FEN1, HLA-DQB1, TSBP1, INS, MTNR1B, TOMM40, CDH13, PRRC2A, APOC1, HNF1A, C6orf47, HLA-DQA1, NOTCH4, PPT2, BAG6, HSPA1L, TNXB, HLA-DQB2, GTF2H1,
VWA7, RNF5, TAP2, HLA-DOB, ARAP1, MICB, HSPA1B, ACADS, PYROXD2, CFB, SLC44A4, MADD, TCF7L2, WHR1, C2, MSH5, APOM, RAB3IL1, MCM8, LIPC, HECTD4, BTNL2, DDX39B, FADS3, ACADL,
TMEM150B, GCKR, HK1, HPS5, CPS1, ELOVL2, CDKAL1, IL6R, SERPINA1, NALF1, SLC9A9, NKAIN3, OPCML, ADIPOQ, KCNQ1, NECTIN2, BUD13, ABCB11, SCD5, TNFSF13B, PNPLA3, GCK, LPA, CETP, IL2RA,
SH2B3, APOE, SYCP2L, APOA5, GLS2, ABO, RAB3GAP1, ZPR1, GTF2IRD1, ERBIN, HPS1, OXR1, CMTM8, TTC39B, SYNE2, DAGLA, RBMS2, UIMC1, SPRYD4, RPS26, CYP4F2, STK32B, FTO, FUT6, LPL,
LOC339622, LOC100507389, TSEN2, CRP, APOB, SLC30A8, LEPR, KLHL14, AQP9, ERBB3, PCSK1, PCIF1, FN3KRP, IGF2BP2, ZNF335, GLIS3, CERS4, LY6G6C, UGT1A10, GPANK1, SERPINE1, PPID, MLXIPL, IGF2, NTAN1,
PLTP, PTPN2, HKDC1, FUT8, SLC1A4, LDHA, AGPAT1, ADCY5, GPN1, OFCC1, BEST1, LOC157273, CMIP, SPATA31H1, ZNF512, HMGCR, SKIC2, ABCA1, MAEA, HFE, FTH1, COBLL1, CTSH, LOC646736, ANK1,
HMGA2, ATP10D, HELQ, PRIM1, BRSK1, UGT1A6, BACH2, PDXDC1, ALG14, SAA1, ADAM10, YKT6, CTNND2, CLEC16A, NCAM1, NAA25, TMEM229B, CTLA4, PLG, SORCS2, GRIK2, GALNT2, PTPRD, MINDY2, RHBDL2,
EHMT2, HLA-DQA2, C6orf15, BRD2, CUX2, TCF19, HCP5, TIMP2, LDHC, MICA, LIN28B, BICD1, PDSS2, BACE2, UGT1A7, VPS37C, AGER, CLTCL1, NLRP3, MRPL33, GPSM3, PRAMEF12, ZNF483, CDKN2B-AS1, LOC100294145,
REV3L, CRY2, SLCO1B1, PLXNA4, HLA-C, PKD2L1, LMO7, HLA-B, PON1, CCDC154, SLC25A1, DOCK7, ASH2L, ZFR2, RPLP0P2, CELF2, LDLR, RASGRP1, PKD1L3, PHGDH, IFIH1, TLK1, PMFBP1, TAT, CTNNA3,
SLC16A10, AMN1, FLOT1, TMPRSS6, SNX17, AP1G1, CHST11, JAZF1, APOC3, PHLPP2, CD5, PSORS1C1, KANSL1L, THADA, RORA, ESRRG, ASTN2, DGKB, CELSR2, SLC14A2, KSR2, HPR, RSPO3, APOA1, HCG18,
RXRG, GNL3, CSMD1, FRMD4A, DHX38, PPM1K, MARVELD3, CD6, ABHD16A, SKOR2, PBRM1, SYT7, SLC12A1, TRPM1, LOC100287329, TEKT5, POU5F1, MARCHF1, FSTL4, KLKB1, MUC21, BCAS1, POLG, BAZ1B, ATF6,
TBL2, WFS1, BLTP1, MYO1E, GSDMB, CNTNAP2, SSBP3, RRN3, LOC100132529, SLC16A13, SLC2A2, ACE, RPS11, SVIL, HOGA1, AGBL1, PRKN, ALK, RNF39, IST1, GRIP1, SHOC1, AFF3, EFR3B, ITGA9,
BCL6B, MUCL3, UGT1A8, FNDC4, DPYSL5, PF4, ZNF821, ATXN1L, KNOP1, ITPKB, ATP11AUN, WNK1, CORIN, OLAH, MID1, DLG4, BNC2, PDE3A, UGT1A3, GIPR, DNER, ABCF1, SPINT4, PLEKHA6, BCL7B,
PEPD, SKAP2, USP1, TFAP2B, MAGI3, MMP9, DNAJB3P, PSORS1C3, SLC60A2, TENM2, CPT1A, DNTTIP1, UST, SYNPR, SLC37A3, TIMELESS, SPOCK1, FCRL3, SIRPG, ALMS1, TM4SF5, NUBP2, HNF1B, RBFOX1, ZNF91,
CAMTA1, FZD9, SGF29, ELP5, TRAF3IP2-AS1, ADAMTS3, ZBTB20, COL1A2, CHN2, ARHGEF6, LOC100128028, EXT1, ABCA13, RNF111, NEGR1, AP3S2, CEP350, CD69, SMOC1, RFC5, GPC6, TAP1, HPSE2, LARGE1, TMEM132D,
TGM4, GALNT18, WWOX, CHD6, MIP, PRKD2, PAPPA, ARID1B, CDC123, SORBS2, SLAMF1, SAP30L, POLR1H, MAP3K15, LY6G5B, ASIC2, F12, KCNJ11, LCORL, LOC100128714, ERBB4, PRKCQ, PRKCE, CLEC3B, SFI1,
PSRC1, HMG20A, DOCK4, BABAM2, TTC4, TRIM31, TENM4, CAMK2B, RYR2, PSMB8, NOX4, TYK2, TDRD3, CCDC85A, TREM2, MEG3, PRMT8, ITPR2, TGFBR3, MACROD2, GABRB3, TRIM40, PCDH9, PPM1H, SETBP1,
MGAT5, KIF26B, LY6G6E, TTC12, EDC4, SLC6A12, BMAL1, PRC1, ZFAND3, GPSM1, SLC44A3, SEZ6L, SLIT3, HNF4A, CALHM2, HCG23, ABCC8, USH2A, ATP6V0A2, SCARA5, OASL, ADGRL3, PPP1R18, IZUMO1, PPP2R2C,
MYH9, DSCAML1, APOC1P1, NAV2, FAM107A, PTPRM, LEPROT, UBE2E2, RBM47, NRXN3, MYL1, EXO1, SGCZ, NLRP11, PCDHA9, CD226, TP53INP1, NR1H3, DNM3, STAT4, MYH11, C12orf43, MYO9B, CLU, RAB6B,
PPP1R37, IL7R, MTUS1, DAB1, THRB, RPS6KA2, LOC100507144, LPAR3, VARS2, LMO1, NPAS3, IGF1, CCNQ, UBASH3A, DMGDH, KNG1, PRICKLE2, SLC39A11, NCALD, PTPRT, SLC12A9, TNKS2, CRTAC1, SMARCA2, BCAS3,
SLC22A3, TH, TRIP6, LAMA1, ST6GALNAC3, CSMD3, BRAF, MLEC, SPTA1, C11orf65, ANKRD30A, SRR, SGSM2, ATXN7L3, GRAMD1B, COL9A1, RPSAP52, BCO2, ADRB1, IRF6, HCG9, MYO5B, SPPL3, PIK3C2G, GIT2,
PDGFC, COL4A2, FCMR, KALRN, CADPS, SYNPO, BMAL2, LINC00578, ZNF101, CRTC1, SPRED2, CAPSL, EFCAB8, PIGR, KIF11, GRK5, ROR1, CNTN6, SLIT2, HLA-DPA1, ANKLE2, MRPS35, TBC1D9, LRRC8C, GAB2,
GAB3, FGF21, PNLIPRP2, ZNF600, ST3GAL1, N4BP2, LOC728755, HCG26, VGLL4, IL18, ADAMTS9-AS2, LINC00347, ABHD3, BEGAIN, TRIM66, UAP1, UNC119B, RALYL, GLDN, TRPM3, RAB5C, TVP23C-CDRT4, ANKRD28, ST6GAL1, KCNJ1,
ZBTB38, VWA2, ZNF536, FBXL7, SLC26A9, B3GAT1, ITGA8, SEPTIN14, ACOXL, ZMAT4, GRID1, WDR72, DPF3, CERS6, ZNF385B, FBN3, KCNK16, SGCG, LOC100506403, ILKAP, RBM6, CNTNAP4, MSMO1, HAO1, IL10,
ANKS1A, NLGN1, DNAJC25, HYDIN, SLC9B1, LPAL2, PSKH1, LY6G5C, LOC100505710, DPCD, ATP6V0A4, LMBRD2, MCTP2, ANKS1B, ARPP21, PPARGC1A, RNF185, RGL1, SIM1, NELL1, ARHGEF3, TNFSF18, SYNE1, GRM5, PLAA,
NPRL3, IL24, CPEB1, METAP1D, TSGA10, MRPL30, SYT9, ARL15, KLHDC8B, SDHAF4, RREB1, LIMK2, DCC, RBMS3, PDE10A, PMPCA, UTP25, NDST4, APOC4, DPYD, SCN7A, RIMS1, NGDN, ABAT, MORC1,
DUSP16, FARP1, LOXL2, NOTCH2, DLG2, VPS26A, PPP4R3B, RBMS1, STK4, LTA, DAAM2, FOCAD, ATP9B, PPIL6, BBS9, COL23A1, ST14, LST1, PTPRG, BMP6, GPRC6A, CLEC2D, NUSAP1, KDM3B, TIMP3,
LTA4H, LOC400706, EHHADH, CTIF, PAK5, NCSTN, AP3B2, DGKD, FLT1, AMPD3, NAV1, LOC100287290, SEMA5A, PHF21A, SRRT, SLC17A5, YME1L1, DIRC3, RNF212, TBCA, WWC1, HCK, MAGI2, SNORD48, MSH3,
IGSF5, DPEP2, NCOA5, SLC36A4, SHC4, TBX5, TAFA1, PHF2P1, ZP1, MYO6, CYP4F3, MYH15, GRB10, NRG1, HLA-DPB1, OPN5, LOC339166, C1QTNF6, INPP4B, PIP5K1B, SH3BP5, HERC1, TSHZ2, UGGT1, SUGCT,
CGNL1, RADIL, KPNA3, PPARG, PLD1, CNIH3, ST6GALNAC2, AOPEP, FBXL22, LRP1B, PDE4D, ADGRD1, CRACDL, CYP4V2, VPS13C, GPC5, EEFSEC, AKT3, ATP2B2, COL26A1, CPEB3, ENOX1, LDAH, ATM, CFAP44,
SLC9B2, USP53, GDAP1L1, SV2B, SYN2, AGPAT3, SNX7, OLFM2, ZNF664, RUNX1, BANP, AHI1-DT, NPAT, MGLL, PNP, CNTLN, BCL3, ADGRA2, LCT, ECE2, NOSTRIN, GCC1, THSD4, CAMK1D, UVSSA,
ARHGAP15, HLTF, PCNX2, MYO3B, CYP19A1, FGF12, PGM1, NR3C2, SORL1, FOXO3, DNAH2, JAZF1-AS1, AKAP6, FYB2, IL2, C3orf85, NFATC2, TLE4, DARS2, ZSWIM3, STIM2, PDZRN3, SPAG16, CTNNA2, BEST3,
HPS4, TMEFF2, PRIM2, ZFP36L1, TMEM163, CALM2, SULF1, ACKR1, EIF4A2, SASH1, PLA2G4C, BST1, TNNI3, SPARC, CUBN, SCN2B, SSU72, TNFRSF11A, IDE, SOX7, CDC5L, GLIS1, EIPR1, AQP4-AS1, ADCY2,
FAT3, AHI1, AGXT2, GABRA4, TACR3, NTSR1, MAML2, TMEM266, RFK, MAP3K1, TEX12, DHRS11, BORCS8-MEF2B, SYT1, NR1I3, GCNT1, KIAA1217, MS4A6A, SHISA9, BTG1, NCKAP1L, PDE1C, CYP4F11, DDC, SRGAP1,
HHLA2, CCDC88C, ROR2, SLC1A2, RARRES1, CENPW, LOC100506532, CACHD1, KIRREL3, UBXN4, CNTN5, KDM2B, SLC22A23, ALDH1L1-AS2, RHOU, B3GALNT1, IQCH, ARHGEF7, FLJ32955, RNF10, GAS2, ADGRB3, FOXK1, LRRC4C, ADGB,
ETS1, HRH4, MALRD1, GABRG3, PDE8A, SPATA16, ZBTB16, PDE4B, TOMM7, TSHZ1, NTRK2, MYO5A, SELENON, FOXN3, RETN, PALM2AKAP2, CENPM, HERPUD1, ADAD1, CACNA1D, CLSTN2, DYNC1H1, UNC13C, PPARD, PVT1,
SNRPN, CARS1, CD2BP2, EXD3, MGST3, TAFA2, FHIT, SDK2, PLXNA2, TNS4, PDLIM5, HTR4, HECW2, PUS7, TBC1D10B, ABTB3, USP3, HTR7, HDAC9, AKR1E2, KLHL42, AGAP1, STEAP1B, P3H3, SNX29,
DPP4, RGS7, SLCO3A1, SCARB2, ZFYVE28, MTARC1, CCBE1, NTN1, CACNA1C, SLC66A2, TFIP11, FYN, SORBS1, CACNG2, CLPTM1L, CNTN3, NTMT1, ATP11B, MECOM, SRPK2, PTH1R, ZNF804B, KCNMB2, DDX4, CWF19L2,
BPI, CCNJL, PTGFRN, CREG2, PDZD2, ZNF615, CASR, TXN, PCSK2, ZFHX4, RGS6, PRDM5, TNRC6A, SGIP1, ABCA4, ACHE, SYK, PTCHD3, CCDC102A, SLC2A4, TCERG1L, PITRM1, PIWIL4, SHROOM2, OPRM1,
EP400, SPECC1, ADGRV1, FST, TNRC6B, NEDD4L, POGLUT3, VAV3, NTM, MAP7, LINC00486, ANTXR1, ASAP1, CREB5, RNF44, PKMYT1, SLC6A1, PTTG1, HIVEP2, LAMA2, MAGI1, CLPTM1, LOC100288798, SLC24A3, GNLY,
NRIP1, LINC02389, CLIP4, ARGFX, KCNQ3, LDLRAD4, CFDP1, LOC388813, LRRTM4, SLC13A1, CACNG3, MBOAT1, SRP68, XXYLT1, SRPRB, PARD3B, TTC7B, DNAH8, SYN3, VPS13A, PEX5L, HIGD1C, ANKH, CR2, PDE3B,
NKX2-1, TMPO, SAMD12, HIVEP3, USP12, NMNAT2, PRR11, LINC02898, COL4A1, CCDC33, ZNF239, RGS17, CD58, CPVL, STK32C, PIEZO2, SLC10A6, ELMO1, CHUK, ZNF695, UNC5C, CR1, PER3, LYRM4, OTULINL,
APP, NTMT2, PFKP, DLGAP2, NOX5, DOCK5, STUM, ICA1, RIMS2, PLS1, NMU, ACP7, SULT4A1, SH3BP4, LPIN2, PRR22, MPHOSPH6, RPL6, PREX2, PRR14L, TRAFD1, CCDC92, NUDT8, PRLR, CAPZB,
SUPV3L1, ZFAND6, DSG3, CNTN4, NRG3, KIAA1671, MSRB3, ZNF608, PSORS1C2, VAV2, PCSK5, FOXP1, TSPAN5, MAPK14, BANK1, SYNE3, LRMDA, CCDC175, BCL2, KIF16B, GRIK4, NOD1, VCAN, TMEM108, ALX4,
IPPK, ADRA1A, PDE6C, ABCA8, MYO16, CDC6, GLRA3, DAPP1, PICALM, HEPACAM, MED27, LOC100507205, DOK6, PRKG2, IL1RAP, NUDT21, GPA33, TNFRSF1B, COL13A1, RYR3, KCNAB1, RAPGEF1, CCDC6, AMZ1, ZNF441,
SAMD5, EXT2, CDH12, ANO2, PDE4A, SLIT1, FHOD3, CTSB, QSOX1, TMED7-TICAM2, BAALC, LMX1B, MAN2A1, ARHGAP26, RFTN1, BMPR1B, ZNF8, SSR3, ST6GALNAC5, MAN1A1, SLC24A4, PHTF2, LRP11, ABCA7, SRBD1,
DSG4, CAMK2D, ST6GAL2, VAX1, CFAP53, MMP26, ARHGAP42, ZNF451, PEAK1, CHODL, PTGES, BCAT1, GABRE, COX7B2, EMSY, NTN4, TBC1D22A, HORMAD2, TEX41, KCNJ6, TBC1D31, SPEN-AS1, ALS2, BRD7, ME3,
HLA-DRB1, TBL1X, TBC1D14, SLC16A9, HECTD3, SANBR, MAP3K11, GRIK1, PRR16, SLC12A3, ATRNL1, TMEM260, SH3RF2, SMYD3, MANBA, PTEN, PGPEP1L, GULP1, PDE5A, ABCC4, LOC399715, MPPE1, TBCD, LHX6, KIF17,
SUCLG2, APLF, TRPC1, NFIA, PCNX1, IQSEC1, BBOX1, TMBIM4, EMBP1, TLE2, ADAMTSL1, VKORC1L1, ZNF626, TIAM1, EYS, SPARCL1, ITPR1, IFNGR1, ADAM12, SHISAL2A, PANX1, MPRIP, PYY, RETREG1, ATP8A1,
BEND3, DTHD1, THSD7A, NAALADL2, ACOX1, SLC38A7, CFAP100, ATXN7, BCL11A, CYP4A11, LAMC2, ELMOD3, TMED3, EPHA4, IQCJ, USP45, AP4B1, STT3A, ZNF365, SLC35F1, SH3YL1, MUM1, PAX9, TINAG, CFH,
UBE3C, TTC23L, ABHD17C, NXPH1, DAPK1, PTPN11, KNSTRN, NUTF2, CFAP221, LY96, SLC12A8, DYNC2H1, DIPK1B, LOC643542, GGH, DDOST, NEBL, MAP3K20, LOC646730, C8orf34, SARDH, COL18A1, NIBAN1, PIGL, PRKG1,
HAPLN1, FBXL17, CERS3, KAZN, CAV2, HOMER3, GPM6A, KLK14, PTPDC1, CFAP61, CTSA, ANKRD50, SAA2, PLEKHA2, RNF8, IQGAP2, UBE2D3, SLC20A2, SLC8A1, FEM1C, SPEN, HERPUD2, ZNF350, ANK2, PRCP,
TBX10, IL34, LY86-AS1, FDX1, KCNK17, NETO1, TTC39A, KCNJ15, KCNN2, MAML3, EPHA3, SRL, DCDC2, ZNF71, CORO1C, P4HA2, SLC25A26, SCAI, NPHP3-AS1, GPR20, FLI1, LINC01194, GRM4, GRK3, NCKAP5,
MICU3, JAKMIP1, RNLS, RTL1, DSCAM, KLHL1, NAV3, LOC643339, SLC6A13, LOC100506023, GEMIN4, XPNPEP3, BCKDHB, RNF152, ESPL1, AJAP1, TTC41P, GPATCH1, REXO6P, DNAH9, COX4I1, TMEM135, MAP3K13, CBFA2T3, PUS10,
NR5A2, DMD, PHACTR1, ALPP, ITGA11, KRT71, FGD3, THOC5, MARCHF11, ZCCHC14, PINK1, DAZAP1, TSHR, EML6, PLEKHG7, COL19A1, ACER2, TSPAN15, TAFA4, ABI3BP, XYLT1, TMEM14A, VSIG10, WDR93, XIRP2,
CYRIB, HS2ST1, MACF1, FUT2, ASB7, CDHR5, TTC38, ZNF836, ENO4, PDE8B, PRKCA, IQGAP3, RANBP3, C7, IL1RAPL1, WDPCP, HRH1, ODF1, PLOD2, ERO1A, FITM2, SEMA6D, EYA2, ZNRF3, BCAR3,
ERG, CHIT1, ALDH3B1, LEKR1, NFIC, PARP4, CD28, LOC339529, CRYZL1, ENTREP2, SLC6A20, KCNN3, GP6, ISM1, ADAMTS9, SMS, MITF, TNFRSF21, IL12RB1, LRRC41, DNAH11, PRR5, TULP4, IKBKB, TXNRD1,
MIDN, LUZP2, TUBGCP6, WLS, BRIP1, THSD7B, SNTB1, TMPRSS15, CPPED1, NT5DC1, ANKRD53, ZDHHC21, CCDC60, APOLD1, CDH17, CNGB3, PRDM2, PGBD5, DNAH7, TMEM170A, D21S2088E, FLVCR1, SEC16A, GPHN, MEGF10,
MIR100HG, OTUD7A, AFAP1L1, GALNT10, B4GALT6, LHFPL6, PLCB4, CRYBA4, CAPN9, C8B, UBE2G1, GRIA3, SLC25A21, TTC13, RNF149, KCNK3, MIR31HG, FBXW7, GNAO1, ADA2, EXOC2, KCTD19, PLEKHG4, OSBPL3, BIN1,
BASP1-AS1, PLA2R1, CACNA2D4, RPL3L, OR2L13, DYSF, RPP30, INPP4A, KCNA2, ACACB, MAP3K5, PLB1, MRPL1, GJA5, HTR5A, AHNAK, CDH23, GSG1L, SLC6A6, GSPT1, CDH11, PGLYRP4, PPFIA2, C4orf50, JKAMP,
SAMD3, SDK1, ARMC2, ITPR3, TCP11L2, SGSM1, NKAIN2, RBM18, RUNX2, WDFY4, DPP10, LOC100505498, GREM2, GJA9-MYCBP, DOCK8, HS3ST2, LOC100506869, NOL4, RNF150, RELCH, SGK1, PALLD, PTPRN2, SPATS1, TSLIG3C,
DYNC1I1, MAD1L1, IPCEF1, TMEM120B, CLUL1, ZDHHC19, TBC1D15, TMEM63C, MFAP5, RNF34, NRXN1, TFRC, CHL1, EFR3A, KANSL1, PDSS1, LRRC36, SCOC, SH2D4A, ABTB2, COLEC12, PAX2, TNIP1, MED11, FXYD1,
GABRG1, LOC645513, EPHB2, EDIL3, RNF220, CDYL2, TGFBRAP1, DENND1A, SACK1H, JAK1, MSH6, TBC1D1, CASP8, LOC100129345, ZNF202, RNF17, VTCN1, ADGRA3, SIK3, PHACTR2, SNHG28, CYP2U1, CENPL, NCOR1, MICOS10,
LARP1B, ENPP5, SLC25A37, TDRP, GAP43, TSPO, ARPIN-AP3S2, LOXHD1, PLIN3, ALB, HPF1, LOC284661, TSPAN8, LDLRAD3, SNX10, L3HYPDH, PVR, KLHDC4, CDA, CFAP144, SLC4A5, ITGB3, GRIN2B, KCNMA1, DEF8,
MRPS33, LPP, DCHS2, CDH20, TMF1, AUTS2, CNBD1, LOC400682, MGAT4C, ARL5B, PBLD, CPAMD8, TTC19, PPFIBP2, LMCD1, IL15, SNCAIP, DDX31, RALGAPA2, EFTUD2, MYO18A, STARD13, SPNS3, PRTG, FABP2,
ATP8A2, EFNA5, MEIS1, SPTB, MOB3A, WIPF1, PELI1, NUP214, PLCG2, PADI2, DEMA1, CA10, WIPI1, ARHGAP10, SAGE1, PDYN, GPATCH2, KDSR, GRIN3A, C9orf72, STAC, L3MBTL4, NBN, UBE2N, LAMB1,
MIRLET7BHG, HMMR, SF3A2, PYHIN1, KIAA0825, FSTL5, PIGN, DTD1, PTPN12, DNAJC15, EPB41L2, PTDSS1, DNAH5, BNIP3, MTHFSD, TBC1D5, GALNTL6, NCOA1, ESF1, MAP3K4, TTLL11, SLTM, SH3BGR, FAM20A, CA5A,
HGF, L3MBTL3, ANKRD40CL, CASP4, ERV3-1, SLCO6A1, DCDC2C, SCLY, OSTF1, CABLES1, KDM3A, TMEM181, LHPP, LOC100289495, ADAMTS16, CDH5, PPP1R14A, MLKL, PEX7, NDUFS1, SYT17, RTF2, PRDM11, FRMPD2, MAST4,
ARHGAP22, LVRN, IQGAP1, SLC14A1, MCTP1, MRPS18A, CMKLR2, TAFA5, PTPN9, B4GALNT3, WFDC1, SPIRE1, MLIP, ANP32CP, PDE11A, TRMT10A, COBL, TRPC6, ARHGEF28, GBF1, VWDE, RFTN2, SV2C, TSPAN18, ARGLU1-DT,
ATP10A, SOX5, NPSR1, FGD5, WDR64, C1S, DSG1, C12orf57, PANK1, KDM4C, LOC100506368, ATRN, ADD1, ROBO2, STX8, TMEM45A, DHRS3, FZD4, LILRB4, COL6A3, RNF217, RALGPS2, MSI2, INSR, SRGAP3,
VRK2, FCHSD2, XPO1, MBP, RRAS2, ZNF521, AGBL4, MTHFD1L, P2RY2, PTPN5, FRMD7, PSD3, GLP2R, CADM4, ESPNP, ZBP1, FA2H, ADAM30, C1QA, LOC643770, SELE, GNA14, VSX2, SLC1A1, LOC63930,
MROH8, RBFOX3, USP34, LIN52, EPHA5, RAD51B, PAFAH1B2, CCDC146, SLC25A43, LCP2, WDR86, ZNF714, POU6F2, PIK3C2A, STK38, PTGR3, OR51B5, CEMIP, ACSS3, MAPRE2, STON1-GTF2A1L, FBXO32, SEC16B, PLEKHG3, VAT1L,
LPGAT1, ADCY8, AFAP1, STXBP4, GLG1, LRRC32, NPR2, SLC6A7, LOC100506497, CACNA1I, RAP2A, PKD1L2, CRB1, TYR, SLC7A2, SCARB1, NTRK3, LINC01630, HHIP, ZDHHC7, MS4A4A, CPNE4, TNS3, DNAAF19, TRMT9B

Gene set: carbohydrate metabolism disease
An acquired metabolic disease that is characterized by abnormal carbohydrate metabolism. (Human Disease Ontology, DOID_0050013)
Link: http://jjwanglab.org/gwasdb/gwasdb2/gwasdb2/go_trait/DOID:0050013
